Gene set: Abnormal Leukocyte Morphology MP:0008246
Species: Mus musculus
Database: Enrichr library MGI Mammalian Phenotype Level 4 2024
Set type: genes associated with a phenotype
Resource: http://www.informatics.jax.org/

Genes (24):
- Abcg1 (ATP binding cassette subfamily G member 1)
- Arhgap15 (Rho GTPase activating protein 15)
- Asxl1 (ASXL transcriptional regulator 1)
- Btk (Bruton agammaglobulinemia tyrosine kinase)
- Cebpa (CCAAT/enhancer binding protein alpha)
- Crebbp (CREB binding protein)
- Egr1 (early growth response 1)
- Fas (Fas cell surface death receptor)
- Flt3l (FMS-like tyrosine kinase 3 ligand)
- Galc (galactosylceramidase)
- Il10 (interleukin 10)
- Il2rg (interleukin 2 receptor, gamma chain)
- Jak3 (Janus kinase 3)
- Ldha (lactate dehydrogenase A)
- Lepr (leptin receptor)
- Mmp9 (matrix metallopeptidase 9)
- Myb (Myb proto-oncogene, transcription factor)
- Nfatc2ip (nuclear factor of activated T cells, cytoplasmic, calcineurin dependent 2 interacting protein)
- Nfil3 (nuclear factor, interleukin 3, regulated)
- Ptprc (protein tyrosine phosphatase receptor type C)
- Runx1 (runt related transcription factor 1)
- Tnfaip8l2 (tumor necrosis factor, alpha-induced protein 8-like 2)
- Tnfsf12 (tumor necrosis factor (ligand) superfamily, member 12)
- Tnfsf13b (tumor necrosis factor (ligand) superfamily, member 13b)
